Organism: Homo sapiens
Source: Enrichr library Rummagene signatures
Set type: gene sets mined from supplementary tables of open-access papers
Resource: https://rummagene.com/

Labelled up (1005):
AARS2, ABHD4, ABTB1, ACACA, ACADSB, ACAT1, ACP2, ACSS1, ADAM10, ADAM11, ADAMTS2, ADAMTSL3, ADARB1, ADCY3, ADGRA3, ADGRG1, ADGRL1, ADHFE1, ADNP, ADRA1B, AFAP1L1, AFF4, AFTPH, AGBL5, AGL,
AGO1, AGPAT5, AGTPBP1, AIPL1, AKAP1, AKAP9, AKIP1, AKNA, ALAD, ALDH1A1, ALG13, ALS2, ALS2CL, ALX4, ANGEL2, ANGPT4, ANK1, ANK2, ANK3, ANKRD29, ANP32E, ANXA9, APBB2, APMAP, APP,
APPL1, ARB2A, ARF5, ARHGAP28, ARHGAP32, ARHGDIG, ARHGEF5, ARHGEF6, ARID2, ARID4A, ARMCX5-GPRASP2, ARNT2, ARRDC3, ASH1L, ASPHD2, ASXL1, ATF6B, ATP1A3, ATP23, ATP6V0A2, ATRN, ATXN10, AUH, B3GNT9, B4GALNT3,
B4GALNT4, B4GALT4, B4GAT1, BACH2, BANF1, BANK1, BARD1, BBS10, BCKDHB, BCL7C, BEND6, BIN1, BLMH, BLTP1, BMPR1B, BOD1L1, BORA, BRD2, BRD8, BTBD2, BTBD6, C1QTNF6, C2CD5, CAAP1, CABIN1,
CACHD1, CADM1, CADM3, CADM4, CAMK1, CAMSAP1, CAPN7, CARF, CARMIL3, CASC3, CASD1, CASP8AP2, CAST, CCDC112, CCDC14, CCDC158, CCDC18, CCDC77, CCDC8, CCDC80, CCDC85B, CCDC90B, CCN4, CCNA1, CCS,
CCT4, CD276, CD99, CDC27, CDH1, CDH13, CDH3, CDK20, CDK5RAP3, CDKN1B, CDKN2C, CDON, CELF2, CELSR1, CELSR2, CENPV, CEP250, CEP43, CEP70, CEP78, CEP83, CEP97, CERK, CFAP299, CFDP1,
CHD8, CHDH, CHL1, CHPT1, CHRDL1, CHRM2, CHRNB1, CHST10, CIPC, CKAP2L, CKAP5, CLCN4, CLIP3, CLN6, CLSTN1, CLSTN3, CNRIP1, CNTNAP1, COG6, COL1A1, COL2A1, COMMD1, COMMD2, COMMD3, COMT,
CPE, CPLX1, CPLX2, CPXM1, CREBBP, CROCC, CRPPA, CRTAC1, CSDC2, CSDE1, CSPG4, CTC1, CTSD, CTSF, CTTNBP2NL, CTU2, CUL4B, CUL5, CUTC, CUX2, DAB2IP, DAG1, DAXX, DCAF11, DDAH2,
DDIT3, DDR1, DDX10, DDX39B, DDX42, DDX6, DENND2A, DENND2B, DENND5A, DENR, DES, DGCR2, DHCR24, DHRS11, DHX29, DHX30, DIS3L, DISC1, DLC1, DMPK, DNAH5, DNAJC19, DNM1, DNMT3A, DNMT3B,
DNPEP, DOK7, DPP7, DPYSL2, DRC2, DTL, DYM, DYNC1I1, DYNC2I1, DYNLL2, DZIP3, EBAG9, ECD, ECRG4, EFCAB7, EFEMP1, EFHD1, EFNB1, EHMT1, EIF4A2, ELMOD3, EML4, EMP2, EMP3, EP300,
EPAS1, EPB41L1, EPHB1, EPHB2, EPHB3, EPHB4, ERAP1, ERBB3, ERCC3, ERICH5, ERP29, ESR1, EVL, EXOC7, EXT2, F2RL1, FAIM, FAM117B, FAM131B, FAM149B1, FAM167A, FAM171A2, FAM171B, FAM184A, FANCL,
FARP1, FBF1, FBLN7, FBXL20, FBXL7, FBXO6, FCHO1, FDFT1, FEM1B, FGD5, FGF19, FILIP1L, FJX1, FKBP8, FMNL1, FMOD, FNDC4, FNDC5, FOXJ3, FOXO3, FRA10AC1, FRG1, FSD1, FUCA2, FUT8,
FXYD1, FZD4, FZR1, GAL3ST4, GALC, GALNT10, GALT, GAP43, GAREM2, GATA5, GBA2, GDF9, GEMIN5, GLCE, GLG1, GLI1, GLIS2, GMCL1, GMCL2, GNAQ, GNAS, GNB1L, GNS, GOLIM4, GOPC,
GPALPP1, GPCPD1, GPR160, GPR162, GPR176, GPRASP2, GPX7, GRAMD1C, GRINA, GRIP2, GTF2IRD1, GTF3C4, GTPBP2, GUF1, H2AZ2, H6PD, HACD2, HACL1, HBS1L, HCFC1R1, HDAC2, HDGF, HEATR6, HERC2, HEXD,
HIKESHI, HIRA, HIRIP3, HMGCL, HMGN2, HNRNPA0, HNRNPA1, HNRNPA1L2, HNRNPA1L3, HNRNPA2B1, HNRNPA3, HNRNPD, HNRNPH3, HNRNPR, HNRNPU, HOMER2, HOXA3, HOXA7, HP1BP3, HPS5, HSD17B10, HSDL1, HTATSF1, ICA1L, ICE1,
IFT172, IFT43, IFT88, IGFBP2, IGSF11, IGSF3, IKZF4, IL17RB, IL22RA1, ILF2, ILF3, IMPACT, INPP5F, INPP5J, INSYN1, INTU, IPO9, IQGAP2, IQSEC1, IREB2, ISOC2, ITFG2, ITGA11, ITGA7, ITGB8,
ITIH5, JAK1, JAKMIP2, JAM3, KANSL1, KAT6A, KATNAL1, KBTBD4, KBTBD7, KCNH3, KCNH7, KCNJ5, KCNK12, KCNN1, KCTD3, KDM1A, KDM2B, KDM3B, KDM4B, KDM5C, KERA, KHDRBS1, KHDRBS3, KIAA0232, KIAA1549,
KIF14, KIF1A, KIF21B, KIF7, KIRREL1, KIT, KLHDC3, KLHL11, KLHL24, KNOP1, KNTC1, KRCC1, KRT80, LAMA2, LAMP1, LAMP2, LAPTM4B, LARP1, LARP7, LCMT2, LCP1, LCTL, LDLRAD3, LDLRAD4, LEPR,
LGALSL, LGI3, LHX1, LLGL1, LMBR1L, LONP1, LOXL2, LOXL4, LPAR1, LPAR2, LPCAT1, LPIN1, LRGUK, LRIG1, LRIG2, LRIG3, LRP3, LRP6, LRP8, LRRC17, LRRC42, LRRC47, LRRC7, LRRN2, LSM14B,
LSP1, LTBP3, LTBP4, LXN, LYPLAL1, MACROH2A2, MAGI3, MAMDC2, MAML1, MAN2C1, MANBA, MANEAL, MAP3K6, MAP4K1, MAPK8IP1, MARF1, MATN2, MAZ, MBTD1, MCAM, MCC, MCOLN1, MCRS1, ME3, MED1,
MED12, MED23, MERTK, METTL22, MFAP2, MFAP4, MID1, MIER3, MLH1, MLST8, MMAB, MMP11, MMP14, MMP15, MMS19, MON2, MORC2, MORC3, MPP1, MPP2, MRGPRF, MRPL19, MRPL33, MRPL37, MRPS9,
MSH6, MTFR1L, MTMR2, MTSS1, MYB, MYH10, MYO16, MYO18A, N4BP1, NADSYN1, NALF2, NAP1L1, NAT9, NCBP3, NCOA1, NCOA3, NCOA6, NCOR1, NCOR2, NDRG2, NDST1, NDUFAF3, NDUFV1, NEIL2, NELFA,
NEO1, NEURL1, NF2, NFATC1, NFATC2, NFATC3, NFE2L3, NFIB, NFIX, NHERF2, NIPSNAP3A, NIPSNAP3B, NLN, NMI, NNT, NOL4L, NOL9, NOTCH1, NOTCH2, NOTUM, NPC1, NPHP3, NPHP4, NPR1, NPR2,
NRXN2, NSUN6, NUDT8, NUMA1, NUP43, NVL, NYNRIN, OCLN, ODC1, ODF2, OGDHL, OLFML2A, OLIG3, OSBPL11, OSBPL8, OSTM1, OTULINL, P2RY14, P3H2, PAK4, PALM3, PANX1, PAQR5, PATZ1, PBRM1,
PBX2, PCBP3, PCED1A, PCIF1, PCM1, PCNX3, PCOLCE, PDE3A, PDE4DIP, PDE9A, PDGFRB, PDK2, PDXK, PELI3, PEPD, PFDN6, PGGT1B, PHACTR1, PHACTR2, PHC1, PHKA2, PIAS1, PIAS2, PIGG, PIGS,
PIK3C2B, PIKFYVE, PIMREG, PIP4K2B, PJA2, PKNOX2, PLA2R1, PLBD2, PLCE1, PLCH1, PLEK2, PLK4, PLOD2, PLPP4, PLPP7, PLRG1, PLXDC1, PMP22, PMS1, PODNL1, PODXL, PODXL2, POGLUT3, POGZ, POLR2A,
POLR2M, POMGNT1, POP4, PPARGC1A, PPHLN1, PPIC, PPIG, PPIL4, PPL, PPM1E, PPP1CB, PPP1R1A, PRELP, PRIMPOL, PRKAR2B, PRKCD, PRKD1, PROCA1, PROSER2, PRPSAP1, PRX, PSD, PSEN2, PSMB6, PSME1,
PSMG1, PTBP2, PTCD2, PTCH1, PTEN, PTGDS, PTN, PTOV1, PTPA, PTPMT1, PTPRA, PTPRB, PTPRM, PTPRS, PTPRU, PXDN, PXYLP1, QSOX1, QSOX2, QTMAN, R3HDM1, R3HDM2, RAB11FIP4, RAB29, RAB30,
RAD23B, RAF1, RALA, RAPGEF4, RARS2, RASSF2, RAVER2, RBBP9, RBM26, RBM28, RBM39, RBM5, RBM6, RBPMS2, RCAN2, RCOR2, RCOR3, RELL1, RENBP, RETREG2, RHBDF2, RHOJ, RHPN2, RHPN2P1, RIMKLB,
RIPPLY3, RND2, RNF11, RNF123, RNF145, RNF157, RNF216, RPAP3, RPL9, RPP40, RRAS2, RSBN1, RSRC2, RTKN2, RTN2, RUFY1, RUFY2, RYK, SAP130, SBSPON, SCAMP5, SCAND1, SCAP, SCARB2, SCD,
SCLY, SCN1B, SCN3A, SCUBE2, SEC14L1, SECISBP2L, SEMA3B, SEMA3D, SEMA4B, SEMA4C, SEMA4D, SEMA4G, SEMA6C, SENP1, SEPHS1, SERPINB9, SERPINF1, SERPINH1, SESTD1, SETD2, SETD5, SETDB1, SETDB2, SF3B2, SGSH,
SH3GLB1, SH3GLB2, SH3PXD2A, SH3TC1, SHCBP1, SHKBP1, SHROOM3, SIKE1, SLC12A9, SLC22A17, SLC24A3, SLC26A11, SLC27A1, SLC45A4, SLC60A1, SLC8A1, SLCO1C1, SLIT3, SLX4, SMARCAD1, SMARCD3, SMC3, SMIM1, SMO, SMTNL2,
SMYD5, SNAPC3, SNRPA1, SNTA1, SNX2, SORBS2, SORBS3, SORCS2, SORD, SP1, SPARC, SPATA7, SPHK2, SPNS1, SPPL3, SRCIN1, SRD5A3, SREBF1, SREBF2, SRSF7, SRSF9, SSBP4, SSPN, ST3GAL5, ST6GALNAC2,
STAP2, STK25, STK38, STMN1, STOM, STRBP, STRIP1, STX1B, SUCO, SULT1A1, SULT1A2, SULT1A3, SULT1A4, SUMF1, SV2A, SWT1, SYNCRIP, SYNRG, TAF7, TBC1D10C, TBC1D7, TBCB, TBL1X, TBL1Y, TBX18,
TCEA2, TCF25, TCF3, TCF7L2, TCHP, TCTN1, TCTN2, TDG, TDRD3, TENM1, TENM2, TENM3, TET1, TET2, TET3, TEX9, TFCP2L1, TGFB1, THAP12, THNSL2, THRAP3, TICRR, TIMELESS, TINAGL1, TLK1,
TLK2, TLN2, TM4SF1, TM7SF2, TMEM119, TMEM126A, TMEM126B, TMEM132E, TMEM150A, TMEM237, TMEM255A, TMEM39B, TMEM63C, TMEM67, TMEM8B, TMTC4, TNNC1, TNNI1, TNNT2, TNRC6A, TPCN2, TPT1, TPT1P8, TRABD2B, TRAPPC11,
TRERF1, TRIL, TRIM23, TRIM32, TRIM33, TSC1, TSC2, TSEN15, TSPAN15, TTC21B, TTC3, TTC7B, TTC8, TTLL1, TUBGCP5, TUT4, TYRO3, UBA6, UBE3B, UBE3D, UBTD2, UBXN2B, UGCG, UGGT1, UGP2,
UGT8, UNC119, UNC13D, UNC5B, UNK, UPK3B, UQCC2, URI1, USF2, USP1, USP21, USP30, USP34, USP37, USP48, USP5, USP54, VAMP3, VAMP5, VANGL2, VASH1, VAT1, VEZF1, VEZT, VGLL4,
VPS28, VPS41, VPS72, VPS9D1, VSIR, VWA2, WASF1, WDR11, WDR48, WDR5, WDR74, XYLT2, YTHDC2, YTHDF2, ZBTB12, ZBTB14, ZBTB8A, ZC3H13, ZC3H14, ZCCHC8, ZCRB1, ZDHHC22, ZFAND1, ZFP14, ZFP28,
ZFP64, ZFYVE1, ZFYVE16, ZMYM3, ZMYND11, ZNF202, ZNF23, ZNF277, ZNF280C, ZNF280D, ZNF287, ZNF292, ZNF3, ZNF354C, ZNF358, ZNF362, ZNF428, ZNF438, ZNF451, ZNF507, ZNF518B, ZNF569, ZNF605, ZNF652, ZNF687,
ZNF770, ZNF777, ZNF821, ZNF853, ZSCAN2

Set: PMC9763427-41598 2022 24790 MOESM4 ESM.xlsx-Down cAMP And Up Antigest-Supplementary File 3 Genes Present In Venn Diagrams
Study: PMC9763427
